Transcription factor: NFIC (nuclear factor I C)
Species: Homo sapiens
Database: TFLink, small-scale evidence

Targets (125):
- HSD11B2 (hydroxysteroid 11-beta dehydrogenase 2): inferred by curator [TRED, TRRUST]; PMID 17202159, 17551100, 29087512
- VWF (von Willebrand factor): inferred by curator [TRED, TRRUST]; PMID 17202159, 29087512, 11895773
- JUN (Jun proto-oncogene, AP-1 transcription factor subunit): chromatin immunoprecipitation assay, inferred by curator [FANTOM4_via_DoRothEA, GTRD, ReMap, TRED, TRRUST]; PMID 10403485, 29126285, 3142689, 20211142, 27924024, 17202159 and 1 more
- ATP1A1 (ATPase Na+/K+ transporting subunit alpha 1): chromatin immunoprecipitation assay, inferred by curator [GTRD, ReMap, TRED]; PMID 29126285, 27924024, 17202159
- CYP17A1 (cytochrome P450 family 17 subfamily A member 1): chromatin immunoprecipitation assay, inferred by curator [GTRD, ORegAnno, PAZAR, ReMap, TRED, TRRUST]; PMID 29126285, 14684846, 26578589, 18971253, 27924024, 17202159 and 2 more
- AGT (angiotensinogen): chromatin immunoprecipitation assay, inferred by curator [GTRD, ReMap, TRED]; PMID 29126285, 27924024, 17202159
- PLAT (plasminogen activator, tissue type): chromatin immunoprecipitation assay, inferred by curator [GTRD, ReMap, TRED]; PMID 29126285, 27924024, 17202159
- FOS (Fos proto-oncogene, AP-1 transcription factor subunit): chromatin immunoprecipitation assay, inferred by curator [GTRD, ReMap, TRED]; PMID 29126285, 27924024, 17202159
- NDUFA1 (NADH:ubiquinone oxidoreductase subunit A1): inferred by curator [TRED]; PMID 17202159
- HGF (hepatocyte growth factor): inferred by curator [TRRUST]; PMID 10860846, 29087512
- SLC34A2 (solute carrier family 34 member 2): chromatin immunoprecipitation assay, inferred by curator [GTRD, TRED, TRRUST]; PMID 17202159, 29087512, 27924024, 15458926
- CYP27B1 (cytochrome P450 family 27 subfamily B member 1): inferred by curator [TRED]; PMID 17202159
- PROC (protein C, inactivator of coagulation factors Va and VIIIa): chromatin immunoprecipitation assay, inferred by curator [ORegAnno, ReMap, TRED]; PMID 17202159, 15933209, 29126285, 26578589
- POLD1 (DNA polymerase delta 1, catalytic subunit): chromatin immunoprecipitation assay, inferred by curator [GTRD, TRED]; PMID 27924024, 17202159
- TF (transferrin): chromatin immunoprecipitation assay, inferred by curator [GTRD, TRED]; PMID 27924024, 17202159
- C4BPB (complement component 4 binding protein beta): chromatin immunoprecipitation assay, inferred by curator [GTRD, ReMap, TRED, TRRUST]; PMID 29126285, 8598458, 27924024, 17202159, 29087512
- AHSG (alpha 2-HS glycoprotein): chromatin immunoprecipitation assay, inferred by curator [ReMap, TRED]; PMID 29126285, 17202159
- HRAS (HRas proto-oncogene, GTPase): chromatin immunoprecipitation assay, inferred by curator [GTRD, ReMap, TRED]; PMID 29126285, 27924024, 17202159
- APOA2 (apolipoprotein A2): chromatin immunoprecipitation assay, inferred by curator [GTRD, ReMap, TRED]; PMID 29126285, 27924024, 17202159
- GFAP (glial fibrillary acidic protein): chromatin immunoprecipitation assay, inferred by curator [GTRD, ReMap, TRED, TRRUST]; PMID 29126285, 27924024, 17202159, 19540848, 29087512
- SERPINE1 (serpin family E member 1): chromatin immunoprecipitation assay, inferred by curator [GTRD, ReMap, TRED]; PMID 29126285, 27924024, 17202159
- ALAS1 (5'-aminolevulinate synthase 1): chromatin immunoprecipitation assay, inferred by curator [GTRD, TRED, TRRUST]; PMID 17202159, 29087512, 15123725, 27924024
- UGT8 (UDP glycosyltransferase 8): inferred by curator [TRED]; PMID 17202159
- IRS2 (insulin receptor substrate 2): chromatin immunoprecipitation assay, inferred by curator [ReMap, TRRUST]; PMID 19755487, 29087512, 29126285
- COL1A1 (collagen type I alpha 1 chain): chromatin immunoprecipitation assay, inferred by curator [GTRD, ReMap, TRED, TRRUST]; PMID 29126285, 7504695, 10082137, 27924024, 17202159, 29087512
- HSPA1B (heat shock protein family A (Hsp70) member 1B): chromatin immunoprecipitation assay, inferred by curator [GTRD, ReMap, TRED]; PMID 29126285, 27924024, 17202159
- GTF3C2 (general transcription factor IIIC subunit 2): chromatin immunoprecipitation assay, inferred by curator [GTRD, ReMap, TRED, TRRUST]; PMID 29126285, 27924024, 11118217, 17202159, 29087512
- UROS (uroporphyrinogen III synthase): chromatin immunoprecipitation assay, inferred by curator [GTRD, TRED]; PMID 27924024, 17202159
- PFKFB3 (6-phosphofructo-2-kinase/fructose-2,6-biphosphatase 3): inferred by curator [TRED]; PMID 17202159
- FHL5 (four and a half LIM domains 5): inferred by curator [TRRUST]; PMID 16565071, 29087512
- PKLR (pyruvate kinase L/R): chromatin immunoprecipitation assay, inferred by curator [GTRD, TRED]; PMID 27924024, 17202159
- MATN1 (matrilin 1): inferred by curator [TRED, TRRUST]; PMID 17202159, 7730325, 29087512
- F3 (coagulation factor III, tissue factor): inferred by curator [TRED]; PMID 17202159
- SLC2A4 (solute carrier family 2 member 4): chromatin immunoprecipitation assay, inferred by curator [GTRD, ORegAnno, PAZAR, ReMap, TRED]; PMID 29126285, 26578589, 18971253, 27924024, 17202159
- HBA1;HBA2: inferred by curator [TRED]; PMID 17202159
- SCD (stearoyl-CoA desaturase): chromatin immunoprecipitation assay, inferred by curator [GTRD, ReMap, TRED]; PMID 29126285, 27924024, 17202159
- TNNC2 (troponin C2, fast skeletal type): inferred by curator [TRED]; PMID 17202159
- TFPI2 (tissue factor pathway inhibitor 2): inferred by curator [TRED, TRRUST]; PMID 12757776, 17202159, 29087512
- SOD1 (superoxide dismutase 1): inferred by curator [TRED]; PMID 17202159
- KRT17 (keratin 17): chromatin immunoprecipitation assay, inferred by curator [GTRD, ReMap, TRED]; PMID 29126285, 27924024, 17202159
- MYC (MYC proto-oncogene, bHLH transcription factor): chromatin immunoprecipitation assay, inferred by curator [FANTOM4_via_DoRothEA, GTRD, ReMap, TRED]; PMID 29126285, 20211142, 27924024, 3076067, 17202159
- UBTF (upstream binding transcription factor): chromatin immunoprecipitation assay, inferred by curator [GTRD, ReMap, TRED]; PMID 29126285, 27924024, 17202159
- RPE65 (retinoid isomerohydrolase RPE65): chromatin immunoprecipitation assay, inferred by curator [ReMap, TRED]; PMID 29126285, 17202159
- HMGB1 (high mobility group box 1): chromatin immunoprecipitation assay, inferred by curator [GTRD, ReMap, TRED, TRRUST]; PMID 29126285, 27924024, 11245470, 17202159, 29087512
- PFKFB1 (6-phosphofructo-2-kinase/fructose-2,6-biphosphatase 1): inferred by curator [TRED]; PMID 17202159
- STMN1 (stathmin 1): chromatin immunoprecipitation assay, inferred by curator [GTRD, TRED]; PMID 27924024, 17202159
- ADA (adenosine deaminase): inferred by curator [TRED]; PMID 17202159
- IL6 (interleukin 6): chromatin immunoprecipitation assay, inferred by curator [GTRD, TRED]; PMID 27924024, 17202159
- ALDOA (aldolase, fructose-bisphosphate A): chromatin immunoprecipitation assay, inferred by curator [GTRD, TRED]; PMID 27924024, 17202159
- IRF3 (interferon regulatory factor 3): chromatin immunoprecipitation assay, inferred by curator [GTRD, TRED]; PMID 27924024, 17202159
- ELN (elastin): inferred by curator [TRED]; PMID 17202159
- PON1 (paraoxonase 1): inferred by curator [TRED]; PMID 17202159
- CSNK2A2 (casein kinase 2 alpha 2): chromatin immunoprecipitation assay, inferred by curator [GTRD, TRED]; PMID 27924024, 17202159
- SOS1 (SOS Ras/Rac guanine nucleotide exchange factor 1): chromatin immunoprecipitation assay, inferred by curator [GTRD, ReMap, TRED]; PMID 29126285, 27924024, 17202159
- GH2 (growth hormone 2): chromatin immunoprecipitation assay, inferred by curator [GTRD, TRED]; PMID 27924024, 17202159
- CGA (glycoprotein hormones, alpha polypeptide): inferred by curator [TRED]; PMID 17202159
- POLA2 (DNA polymerase alpha 2, accessory subunit): chromatin immunoprecipitation assay, inferred by curator [GTRD, ReMap, TRED]; PMID 29126285, 27924024, 17202159
- NR3C1 (nuclear receptor subfamily 3 group C member 1): chromatin immunoprecipitation assay, inferred by curator [GTRD, ReMap, TRED]; PMID 29126285, 27924024, 17202159
- ARG1 (arginase 1): inferred by curator [TRED]; PMID 17202159
- HSPA1A (heat shock protein family A (Hsp70) member 1A): chromatin immunoprecipitation assay, inferred by curator [GTRD, ReMap, TRED]; PMID 29126285, 27924024, 17202159
- OAT (ornithine aminotransferase): inferred by curator [TRED]; PMID 17202159
- HNRNPA1 (heterogeneous nuclear ribonucleoprotein A1): chromatin immunoprecipitation assay, inferred by curator [ReMap, TRED]; PMID 29126285, 17202159
- AR (androgen receptor): inferred by curator [FANTOM4_via_DoRothEA]; PMID 10478840, 20211142
- POLE2 (DNA polymerase epsilon 2, accessory subunit): chromatin immunoprecipitation assay, inferred by curator [GTRD, TRED, TRRUST]; PMID 17202159, 27924024, 29087512, 11433027
- FN1 (fibronectin 1): chromatin immunoprecipitation assay, inferred by curator [GTRD, ReMap, TRED]; PMID 29126285, 27924024, 17202159
- CYP1A1 (cytochrome P450 family 1 subfamily A member 1): chromatin immunoprecipitation assay, inferred by curator [ReMap, TRED, TRRUST]; PMID 17202159, 29087512, 29126285, 10490621
- TFAP2A (transcription factor AP-2 alpha): chromatin immunoprecipitation assay, inferred by curator [GTRD, ORegAnno, PAZAR, TRED]; PMID 17202159, 18971253, 27924024, 26578589
- INSR (insulin receptor): inferred by curator [TRED]; PMID 17202159
- LHCGR (luteinizing hormone/choriogonadotropin receptor): inferred by curator [TRED]; PMID 17202159
- CCL2 (C-C motif chemokine ligand 2): chromatin immunoprecipitation assay, inferred by curator [GTRD, ReMap, TRRUST]; PMID 29087512, 16206198, 29126285, 27924024
- ARID4A (AT-rich interaction domain 4A): chromatin immunoprecipitation assay, inferred by curator [GTRD, TRED]; PMID 27924024, 17202159
- SNAPC1 (small nuclear RNA activating complex polypeptide 1): inferred by curator [TRED]; PMID 17202159
- EDN1 (endothelin 1): chromatin immunoprecipitation assay, inferred by curator [ReMap, TRED]; PMID 29126285, 17202159
- SFTPB (surfactant protein B): chromatin immunoprecipitation assay, inferred by curator [GTRD, TRED]; PMID 27924024, 17202159
- CYP11A1 (cytochrome P450 family 11 subfamily A member 1): inferred by curator [TRED]; PMID 17202159
- MBP (myelin basic protein): chromatin immunoprecipitation assay, inferred by curator [GTRD, TRED]; PMID 27924024, 17202159
- DDB1 (damage specific DNA binding protein 1): inferred by curator [TRED]; PMID 17202159
- HMOX1 (heme oxygenase 1): chromatin immunoprecipitation assay, inferred by curator [GTRD, ReMap, TRED]; PMID 29126285, 27924024, 17202159
- F13A1 (coagulation factor XIII A chain): inferred by curator [TRED]; PMID 17202159
- CSH1 (chorionic somatomammotropin hormone 1): electrophoretic mobility shift assay, inferred by curator [HTRI, TRRUST]; PMID 29087512, 22900683, 10715552
- NOS1 (nitric oxide synthase 1): inferred by curator [TRED]; PMID 17202159
- CBLIF (cobalamin binding intrinsic factor): inferred by curator [TRED]; PMID 17202159
- TP53 (tumor protein p53): chromatin immunoprecipitation assay, inferred by curator [FANTOM4_via_DoRothEA, GTRD, ReMap, TRED]; PMID 29126285, 20211142, 8816507, 27924024, 17202159, 12145335
- CSNK2A1 (casein kinase 2 alpha 1): inferred by curator [TRED]; PMID 17202159
- SMUG1 (single-strand-selective monofunctional uracil-DNA glycosylase 1): inferred by curator [TRED, TRRUST]; PMID 17202159, 29087512, 14642566
- WT1 (WT1 transcription factor): inferred by curator [TRED]; PMID 17202159
- GNRH1 (gonadotropin releasing hormone 1): inferred by curator [TRED]; PMID 17202159
- GTF3C1 (general transcription factor IIIC subunit 1): inferred by curator [TRED, TRRUST]; PMID 17202159, 29087512, 11118217
- DDB2 (damage specific DNA binding protein 2): chromatin immunoprecipitation assay, inferred by curator [GTRD, ReMap, TRED]; PMID 29126285, 27924024, 17202159
- AMELY (amelogenin Y-linked): inferred by curator [TRED]; PMID 17202159
- PIR (pirin): inferred by curator [TRED]; PMID 17202159
- PTGS2 (prostaglandin-endoperoxide synthase 2): chromatin immunoprecipitation assay, inferred by curator [GTRD, TRED]; PMID 27924024, 17202159
- SFTPC (surfactant protein C): inferred by curator [TRED]; PMID 17202159
- NOL3 (nucleolar protein 3): chromatin immunoprecipitation assay, inferred by curator [GTRD, TRED]; PMID 27924024, 17202159
- NME1 (NME/NM23 nucleoside diphosphate kinase 1): chromatin immunoprecipitation assay, inferred by curator [GTRD, ReMap, TRED]; PMID 29126285, 27924024, 17202159
- HMGCS2 (3-hydroxy-3-methylglutaryl-CoA synthase 2): inferred by curator [TRED]; PMID 17202159
- PCK2 (phosphoenolpyruvate carboxykinase 2, mitochondrial): chromatin immunoprecipitation assay, inferred by curator [GTRD, TRED]; PMID 27924024, 17202159
- RUNX2 (RUNX family transcription factor 2): chromatin immunoprecipitation assay, inferred by curator [GTRD, ReMap, TRED]; PMID 29126285, 27924024, 17202159
- CSH2 (chorionic somatomammotropin hormone 2): chromatin immunoprecipitation assay, electrophoretic mobility shift assay [GTRD, HTRI]; PMID 27924024, 22900683, 10715552
- MBL2 (mannose binding lectin 2): chromatin immunoprecipitation assay, inferred by curator [GTRD, ReMap, TRED]; PMID 29126285, 27924024, 17202159
- POU1F1 (POU class 1 homeobox 1): inferred by curator [TRED]; PMID 17202159
- AFP (alpha fetoprotein): chromatin immunoprecipitation assay, inferred by curator [GTRD, ReMap, TRED]; PMID 29126285, 27924024, 17202159
- AMELX (amelogenin X-linked): inferred by curator [TRED]; PMID 17202159
- TINAGL1 (tubulointerstitial nephritis antigen like 1): chromatin immunoprecipitation assay, inferred by curator [GTRD, ReMap, TRED]; PMID 29126285, 27924024, 17202159
- CYP1A2 (cytochrome P450 family 1 subfamily A member 2): inferred by curator [TRED]; PMID 17202159
- NEFM (neurofilament medium chain): chromatin immunoprecipitation assay, inferred by curator [GTRD, TRED]; PMID 27924024, 17202159
- POLD2 (DNA polymerase delta 2, accessory subunit): inferred by curator [TRED, TRRUST]; PMID 17202159, 29087512, 10978529
- PRG2 (proteoglycan 2, pro eosinophil major basic protein): inferred by curator [TRED]; PMID 17202159
- FABP7 (fatty acid binding protein 7): inferred by curator [TRED, TRRUST]; PMID 21771320, 10896661, 17202159, 19540848, 29087512
- COL3A1 (collagen type III alpha 1 chain): chromatin immunoprecipitation assay, inferred by curator [ReMap, TRED]; PMID 29126285, 17202159
- SPATA2 (spermatogenesis associated 2): chromatin immunoprecipitation assay, inferred by curator [ReMap, TRED]; PMID 29126285, 17202159
- ITGA5 (integrin subunit alpha 5): chromatin immunoprecipitation assay, inferred by curator [GTRD, ReMap, TRRUST]; PMID 18775869, 29087512, 29126285, 27924024
- GUCY1B1 (guanylate cyclase 1 soluble subunit beta 1): inferred by curator [TRED, TRRUST]; PMID 14504408, 17202159, 29087512
- GOT1 (glutamic-oxaloacetic transaminase 1): chromatin immunoprecipitation assay, inferred by curator [GTRD, ReMap, TRED]; PMID 29126285, 27924024, 17202159
- RBP1 (retinol binding protein 1): chromatin immunoprecipitation assay, inferred by curator [GTRD, ReMap, TRED]; PMID 29126285, 27924024, 17202159
- ADH6 (alcohol dehydrogenase 6 (class V)): chromatin immunoprecipitation assay, inferred by curator [ReMap, TRED]; PMID 29126285, 17202159
- NPY (neuropeptide Y): inferred by curator [TRED]; PMID 17202159
- MED21 (mediator complex subunit 21): chromatin immunoprecipitation assay, inferred by curator [GTRD, ReMap, TRED]; PMID 29126285, 27924024, 17202159
- AGXT (alanine--glyoxylate aminotransferase): chromatin immunoprecipitation assay, inferred by curator [GTRD, TRED]; PMID 27924024, 17202159
- RGN (regucalcin): inferred by curator [TRED]; PMID 17202159
- F9 (coagulation factor IX): inferred by curator [TRED]; PMID 17202159
- COL18A1 (collagen type XVIII alpha 1 chain): chromatin immunoprecipitation assay, inferred by curator [GTRD, ReMap, TRED, TRRUST]; PMID 11093745, 29126285, 27924024, 17202159, 29087512
- TRIM26 (tripartite motif containing 26): chromatin immunoprecipitation assay, inferred by curator [GTRD, ReMap, TRED]; PMID 29126285, 27924024, 17202159
- C4A (complement C4A (Chido/Rodgers blood group)): inferred by curator [TRED]; PMID 17202159
- PGK1 (phosphoglycerate kinase 1): chromatin immunoprecipitation assay, inferred by curator [GTRD, ReMap, TRED]; PMID 29126285, 27924024, 17202159
